# flap endonuclease activity

Organism: Canis lupus familiaris
Source: Gene Ontology annotations
Aspect: molecular function
Evidence codes: IEA electronic annotation

Catalysis of the cleavage of a flap structure in DNA, but not other DNA structures; processes the ends of Okazaki fragments in lagging strand DNA synthesis.

Genes annotated directly (2):
- EXO1 (exonuclease 1): enables, IEA
- FEN1 (flap structure-specific endonuclease 1): enables, IEA

Further genes annotated to more specific terms (6):
- MUS81 (MUS81 structure-specific endonuclease subunit)
- SLX1A (structure-specific endonuclease subunit SLX1A)
- FAN1 (FANCD2 and FANCI associated nuclease 1)
- GEN1 (GEN1 Holliday junction 5' flap endonuclease)
- DNA2 (DNA replication helicase/nuclease 2)
- MGME1 (mitochondrial genome maintenance exonuclease 1)

Identifier: GO:0048256
Parent terms: is a DNA endonuclease activity; is a hydrolase activity, acting on ester bonds
Child terms with annotated genes: 5'-flap endonuclease activity (7); 3'-flap endonuclease activity (1)
